# T60-Adrenal Male 4W

Organism: Rattus norvegicus
Source: Enrichr library MoTrPAC 2023
Set type: genes responding to endurance training in rat tissues
Resource: https://motrpac-data.org/

Down-regulated or lower (6):
- AABR07065602.1
- AABR07065780.1
- AC094348.3
- Fam124b (family with sequence similarity 124 member B)
- Fxyd6 (FXYD domain-containing ion transport regulator 6)
- Nat8b (N-acetyltransferase 8B)
